oxygen sensor activity
Schizosaccharomyces pombe, Gene Ontology annotations

Binding to and responding, e.g. by conformational change, to changes in the cellular level of oxygen (O2).

Identifier: GO:0019826
Parent terms: is a molecular sensor activity
Aspect: molecular function
Evidence codes: IDA direct assay; IMP mutant phenotype

Genes annotated directly (2):
- ofd1 (2-oxoglutarate and Fe(2+) dioxygenase domain-containing protein 1): enables, IDA PMID:18418381
- tdh1 (glyceraldehyde-3-phosphate dehydrogenase Tdh1): enables, IMP (part of positive regulation of p38MAPK cascade) PMID:18406331
